Granulocytes, Blood
Mus musculus, singleCellBase

Subtypes: Basophils; Granulocyte
Papers: Single-cell transcriptomics of 20 Mouse organs creates a Tabula Muris | Murine HSCs contribute actively to native hematopoiesis but with reduced differentiation capacity upon aging | B1 oligomerization regulates PML nuclear body biogenesis and leukemogenesis | An Engineered CRISPR-Cas9 Mouse Line for Simultaneous Readout of Lineage Histories and Gene Expression Profiles in Single Cells
Tissue: Blood

Markers, PMID 30283141 (4):
- Camp (cathelicidin antimicrobial peptide)
- Pglyrp1 (peptidoglycan recognition protein 1)
- Ltf (lactotransferrin)
- Lcn2 (lipocalin 2)

Markers, PMID 30283141 (8):
Camp, Ccl3, Fcer1a, Ltf, Mcpt8, Ngp, Pglyrp1, S100a11

Markers, PMID 30561324 (2):
Gr1, SSC

Markers, PMID 31439836 (1):
Ly6g

Markers, PMID 32413320 (2):
- Ly6g (lymphocyte antigen 6 family member G)
- Itgam (integrin alpha M)
